Organism: Schizosaccharomyces pombe
Source: PomBase single-locus phenotype annotations

Genes whose perturbation gives this phenotype (4):
- pep12 (SNARE Pep12): pep12delta (deletion, gel electrophoresis) PMID:21757403
- pka1 (cAMP-dependent protein kinase catalytic subunit Pka1): pka1delta (deletion, Other direct assay) PMID:21879336; pka1-sam7 (amino_acid_mutation, Not assayed or wild type, Other direct assay) PMID:21879336; pka1-sam5 (amino_acid_mutation, Not assayed or wild type, Other direct assay) PMID:21879336
- pli1 (SUMO E3 ligase Pli1): pli1delta (deletion, Western blot assay) PMID:19756689
- sty1 (mitogen-activated protein kinase Sty1): sty1-5CS (amino_acid_mutation, Not assayed or wild type, microscopy) PMID:37572670

Further genes annotated to more specific terms (155):
act1, ago1, any1, arf6, ark1, ash2, ask1, atf1, bir1, bub1, bun107, bun62, byr4, cdc10, cdc13, cdc2, cdc25, cdc45, cdr1, cdr2, cds1, cdt2, clr4, cmk2, cnd3,
cnp3, cpc2, crb2, csk1, cul4, cut2, cut20, cut23, dam1, dcr1, ddb1, dma1, duo1, erf2, erf4, eso1, fcp1, fil1, fin1, fkh2, gad8, gcn1, gcn2, git3, git5,
gpa2, gsk3, hba1, hcn1, hhp1, hhp2, hht3, hsk1, hst2, hst4, hus1, hus5, isp7, iss10, ksg1, lem2, lid2, lsc1, lsk1, mad3, mas5, mcm4, mcs4, mes1, mkh1,
mlo3, mmi1, mrc1, mre11, naa25, nak1, ofd1, orc2, paf1, pap1, pat1, pcn1, pdp1, pek1, plo1, pmk1, pom1, poz1, ppc89, prf1, psk1, psm3, pub1, pyp1, pyp2,
rad26, rad3, rad4, rad9, red1, rfc1, rga4, rga7, rgp1, rhp6, rmt1, rnc1, rpb1, rps601, rps602, rrp6, rum1, sck2, set1, set10, set2, set5, set9, sid2, sid4,
sin1, sir2, skp1, sld3, spf1, spt5, spt6, srk1, ssm4, ssp1, stc1, ste20, swd1, swd2, swd3, swi1, swi3, syt22, tas3, tif211, tls1, tor1, tpx1, tpz1, uba1,
ubc11, ubc4, ubr1, wat1, wis1

Phenotype: abolished protein modification during vegetative growth
A cellular process phenotype observed in the vegetative growth phase of the life cycle in which protein modification does not occur. All modifications may be affected, or only modifications of a certain type, or on specific proteins, or even specific sites within specific proteins.
Identifier: FYPO:0000544
Synonyms: abolished protein/peptide modification during vegetative growth; absent protein/peptide modification during vegetative growth; protein modification abolished during vegetative growth
Parent terms: is a abnormal protein modification during vegetative growth; is a abolished protein modification
Child terms with annotated genes: abolished protein ubiquitination during vegetative growth (16); abolished protein phosphorylation during vegetative growth (85); abolished protein acetylation during vegetative growth (3); abolished protein palmitoylation during vegetative growth (2); abolished histone methylation during vegetative growth (29); abolished histone phosphorylation during vegetative growth (1); abolished histone H2A phosphorylation during vegetative growth (2); abolished protein autophosphorylation during vegetative growth (7); abolished protein oxidation during cellular response to hydrogen peroxide (6); abolished anaphase-promoting complex-dependent protein catabolic process (4); abolished protein deacetylation during vegetative growth (1); abolished protein lysine methylation during vegetative growth (3); abolished histone H3-S10 phosphorylation during vegetative growth (1); abolished protein polyubiquitination during vegetative growth (5); abolished protein sumoylation during vegetative growth (5); abolished asymmetric protein arginine dimethylation during vegetative growth (1); abolished protein-proline dihydroxylation during vegetative growth (1)
